Gene list: abnormal corpus callosum morphology
Species: Mus musculus (genes given as human orthologs)
Database: Harmonizome dataset MPO Gene-Phenotype Associations
Description: any structural anomaly of a thick bundle of nerve fibers comprising a commissural plate connecting the two cerebral hemispheres; it consists of contralateral axon projections that provides communications between the right and left cerebral hemispheres (Mammalian Phenotype Ontology, MP_0000780)
Link: http://www.informatics.jax.org/searches/Phat.cgi?id=MP:0000780
Set type: phenotype
Association: gene-phenotype associations from phenotyping studies of knockout mice
Measurement: association by various assays depending on phenotype

Genes (89):
- NPC1 (NPC intracellular cholesterol transporter 1)
- MID1 (midline 1)
- DCLK1 (doublecortin like kinase 1)
- SUZ12 (SUZ12 polycomb repressive complex 2 subunit)
- GFAP (glial fibrillary acidic protein)
- LRP2 (LDL receptor related protein 2)
- MAN2C1 (mannosidase alpha class 2C member 1)
- NAPA (NSF attachment protein alpha)
- EIF4H (eukaryotic translation initiation factor 4H)
- FZD3 (frizzled class receptor 3)
- BHLHE22 (basic helix-loop-helix family member e22)
- TSKU (tsukushi, small leucine rich proteoglycan)
- NRP1 (neuropilin 1)
- EMX2 (empty spiracles homeobox 2)
- AKT3 (AKT serine/threonine kinase 3)
- NFIB (nuclear factor I B)
- VAX1 (ventral anterior homeobox 1)
- SLC17A5 (solute carrier family 17 member 5)
- SOX3 (SRY-box transcription factor 3)
- WASF1 (WASP family member 1)
- SOX2 (SRY-box transcription factor 2)
- NR2F1 (nuclear receptor subfamily 2 group F member 1)
- NIPBL (NIPBL cohesin loading factor)
- MARCKSL1 (MARCKS like 1)
- NFIA (nuclear factor I A)
- TUBB2B (tubulin beta 2B class IIb)
- ULK4 (unc-51 like kinase 4)
- NOS2 (nitric oxide synthase 2)
- VANGL2 (VANGL planar cell polarity protein 2)
- GLI3 (GLI family zinc finger 3)
- FGFR2 (fibroblast growth factor receptor 2)
- CLIP2 (CAP-Gly domain containing linker protein 2)
- ROBO1 (roundabout guidance receptor 1)
- CTNNB1 (catenin beta 1)
- HESX1 (HESX homeobox 1)
- EFNB1 (ephrin B1)
- COMMD3-BMI1 (COMMD3-BMI1 readthrough)
- ABI2 (abl interactor 2)
- MAP3K12 (mitogen-activated protein kinase kinase kinase 12)
- MAP1B (microtubule associated protein 1B)
- NTN1 (netrin 1)
- ARHGAP35 (Rho GTPase activating protein 35)
- ARHGAP5 (Rho GTPase activating protein 5)
- CNTNAP2 (contactin associated protein 2)
- ZDHHC13 (zDHHC palmitoyltransferase 13)
- TMEM67 (transmembrane protein 67)
- KLF7 (KLF transcription factor 7)
- HSPA5 (heat shock protein family A (Hsp70) member 5)
- ZNF423 (zinc finger protein 423)
- NPAS3 (neuronal PAS domain protein 3)
- NFIX (nuclear factor I X)
- ARX (aristaless related homeobox)
- MARCHF7 (membrane associated ring-CH-type finger 7)
- CABLES1 (Cdk5 and Abl enzyme substrate 1)
- MSI1 (musashi RNA binding protein 1)
- ANK2 (ankyrin 2)
- MAPK8IP3 (mitogen-activated protein kinase 8 interacting protein 3)
- AP4E1 (adaptor related protein complex 4 subunit epsilon 1)
- EMX1 (empty spiracles homeobox 1)
- PFDN1 (prefoldin subunit 1)
- ZIC2 (Zic family zinc finger 2)
- ATR (ATR checkpoint kinase)
- CHD7 (chromodomain helicase DNA binding protein 7)
- CD81 (CD81 molecule)
- TUBB3 (tubulin beta 3 class III)
- WDR47 (WD repeat domain 47)
- FOXC1 (forkhead box C1)
- PRDM8 (PR/SET domain 8)
- CDK5R1 (cyclin dependent kinase 5 regulatory subunit 1)
- LYNX1 (Ly6/neurotoxin 1)
- MARCKS (myristoylated alanine rich protein kinase C substrate)
- ENAH (ENAH actin regulator)
- ITSN1 (intersectin 1)
- CLCN2 (chloride voltage-gated channel 2)
- CANX (calnexin)
- DHCR7 (7-dehydrocholesterol reductase)
- FEZF2 (FEZ family zinc finger 2)
- MYCBP2 (MYC binding protein 2)
- RPGRIP1L (RPGRIP1 like)
- HSF1 (heat shock transcription factor 1)
- DCC (DCC netrin 1 receptor)
- TERT (telomerase reverse transcriptase)
- GALC (galactosylceramidase)
- USP14 (ubiquitin specific peptidase 14)
- FYN (FYN proto-oncogene, Src family tyrosine kinase)
- DRAXIN (dorsal inhibitory axon guidance protein)
- CASP9 (caspase 9)
- APP (amyloid beta precursor protein)
- SLC12A6 (solute carrier family 12 member 6)
